# testicular germ cell tumor non-seminomatous

Organism: Homo sapiens
Source: Harmonizome dataset DISEASES Text-mining Gene-Disease Association Evidence Scores
Set type: disease
Association: gene-disease associations from automated text-mining of biomedical literature
Measurement: association by text-mining

Genes (8):
CSH1 CSH2 HLA-G TIA1 AFP GZMB KRT7 FASLG
